Organism: Homo sapiens
Source: Harmonizome dataset Tabula Sapiens Gene-Cell Associations
Set type: cell type
Association: gene-cell type associations by differential expression of gene across cell types
Measurement: gene expression by RNA-seq

Genes (100):
- AP3M2 (adaptor related protein complex 3 subunit mu 2)
- TCF7 (transcription factor 7)
- IPCEF1 (interaction protein for cytohesin exchange factors 1)
- CTLA4 (cytotoxic T-lymphocyte associated protein 4)
- TESPA1 (thymocyte expressed, positive selection associated 1)
- SDR42E2 (short chain dehydrogenase/reductase family 42E, member 2)
- ADPRM (ADP-ribose/CDP-alcohol diphosphatase, manganese dependent)
- CD69 (CD69 molecule)
- LEF1 (lymphoid enhancer binding factor 1)
- ANKRD55 (ankyrin repeat domain 55)
- SEMA4D (semaphorin 4D)
- TNFSF8 (TNF superfamily member 8)
- ERCC5 (ERCC excision repair 5, endonuclease)
- TXK (TXK tyrosine kinase)
- INPP4B (inositol polyphosphate-4-phosphatase type II B)
- CA5B (carbonic anhydrase 5B)
- CAMK4 (calcium/calmodulin dependent protein kinase IV)
- HERC5 (HECT and RLD domain containing E3 ubiquitin protein ligase 5)
- GCNT4 (glucosaminyl (N-acetyl) transferase 4)
- RCAN3 (regulator of calcineurin 3)
- PIK3IP1 (phosphoinositide-3-kinase interacting protein 1)
- BCL11B (BCL11 transcription factor B)
- FXYD7 (FXYD domain containing ion transport regulator 7)
- CDKN1B (cyclin dependent kinase inhibitor 1B)
- RTKN2 (rhotekin 2)
- SARAF (store-operated calcium entry associated regulatory factor)
- ITK (IL2 inducible T cell kinase)
- EPB41 (erythrocyte membrane protein band 4.1)
- FBXL14 (F-box and leucine rich repeat protein 14)
- ZNF831 (zinc finger protein 831)
- CASS4 (Cas scaffold protein family member 4)
- LDLRAP1 (low density lipoprotein receptor adaptor protein 1)
- ATG9B (autophagy related 9B)
- TRABD2A (TraB domain containing 2A)
- STK4 (serine/threonine kinase 4)
- SLAMF6 (SLAM family member 6)
- THEM4 (thioesterase superfamily member 4)
- LCK (LCK proto-oncogene, Src family tyrosine kinase)
- LEPROTL1 (leptin receptor overlapping transcript like 1)
- ANXA2R (annexin A2 receptor)
- DGKA (diacylglycerol kinase alpha)
- PRKCA (protein kinase C alpha)
- PTGER4 (prostaglandin E receptor 4)
- KCNA3 (potassium voltage-gated channel subfamily A member 3)
- FXYD5 (FXYD domain containing ion transport regulator 5)
- CD226 (CD226 molecule)
- CCND3 (cyclin D3)
- RBL1 (RB transcriptional corepressor like 1)
- SKAP1 (src kinase associated phosphoprotein 1)
- CD3E (CD3 epsilon subunit of T-cell receptor complex)
- TAGAP (T cell activation RhoGTPase activating protein)
- LRCH4 (leucine rich repeats and calponin homology domain containing 4)
- BTG1 (BTG anti-proliferation factor 1)
- PRKCQ (protein kinase C theta)
- IKZF1 (IKAROS family zinc finger 1)
- ZNF862 (zinc finger protein 862)
- HELB (DNA helicase B)
- GRAP2 (GRB2 related adaptor protein 2)
- TSC22D3 (TSC22 domain family member 3)
- ZNF101 (zinc finger protein 101)
- ZFP36L2 (ZFP36 like 2 zinc finger CCCH-type)
- DENND2D (DENN domain containing 2D)
- PPP2R5C (protein phosphatase 2 regulatory subunit B'gamma)
- RAPGEF6 (Rap guanine nucleotide exchange factor 6)
- EVL (Enah/Vasp-like)
- ZNF10 (zinc finger protein 10)
- CCNH (cyclin H)
- ARHGAP15 (Rho GTPase activating protein 15)
- SPOCK2 (SPARC (osteonectin), cwcv and kazal like domains proteoglycan 2)
- FBLN7 (fibulin 7)
- SCML4 (Scm polycomb group protein like 4)
- TRAF3IP3 (TRAF3 interacting protein 3)
- PNMA5 (PNMA family member 5)
- CD40LG (CD40 ligand)
- ATM (ATM serine/threonine kinase)
- ACAP1 (ArfGAP with coiled-coil, ankyrin repeat and PH domains 1)
- TIGIT (T cell immunoreceptor with Ig and ITIM domains)
- PYHIN1 (pyrin and HIN domain family member 1)
- FLT3LG (fms related receptor tyrosine kinase 3 ligand)
- PPP1R2 (protein phosphatase 1 regulatory inhibitor subunit 2)
- CLEC2D (C-type lectin domain family 2 member D)
- NCK2 (NCK adaptor protein 2)
- ITPKB (inositol-trisphosphate 3-kinase B)
- SFI1 (SFI1 centrin binding protein)
- CD247 (CD247 molecule)
- ICOS (inducible T cell costimulator)
- KIF21B (kinesin family member 21B)
- SATB1 (SATB homeobox 1)
- CNST (consortin, connexin sorting protein)
- ATXN7 (ataxin 7)
- CCDC88C (coiled-coil and HOOK domain protein 88C)
- PRKCH (protein kinase C eta)
- CD5 (CD5 molecule)
- CD28 (CD28 molecule)
- MYO16 (myosin XVI)
- ETS1 (ETS proto-oncogene 1, transcription factor)
- TNFRSF25 (TNF receptor superfamily member 25)
- GPR174 (G protein-coupled receptor 174)
- CYTIP (cytohesin 1 interacting protein)
- BATF (basic leucine zipper ATF-like transcription factor)

Gene set: Lymph_Node-cd4-positive alpha-beta t cell
cd4-positive alpha-beta t cell from lymph node associated with CL_0000624 (Tabula Sapiens)
